# synaptonemal complex organization

Organism: Mus musculus
Source: Gene Ontology annotations
Aspect: biological process
Evidence codes: IEA electronic annotation; IMP mutant phenotype

A process that is carried out at the cellular level which results in the assembly, arrangement of constituent parts, or disassembly of a synaptonemal complex. A synaptonemal complex is a proteinaceous scaffold formed between homologous chromosomes during meiosis.

Genes annotated directly (4):
- Fbxo47 (F-box protein 47): involved in, IMP PMID:35310947
- Syce1 (synaptonemal complex central element protein 1): involved in, IEA
- Syce1l (synaptonemal complex central element protein 1 like): involved in, IEA
- Ube2b (ubiquitin-conjugating enzyme E2B): acts upstream of or within, IMP PMID:12556476; IMP PMID:17488778

Further genes annotated to more specific terms (27):
1700028K03Rik, 4930447C04Rik, Ago4, Bag6, Cpeb1, Ehmt2, Hormad1, Hormad2, Hspa2, Mcmdc2, Meioc, Mlh3, Plk1, Rad21l, Rec8, Shoc1, Spo11, Syce2, Syce3, Sycp1, Sycp3, Syde1, Terb2, Tex11, Tex12,
Tex15, Trip13

Identifier: GO:0070193
Synonyms: synaptonemal complex organisation
Parent terms: is a chromosome organization
Child terms with annotated genes: synaptonemal complex assembly (27); synaptonemal complex disassembly (2)
